# ZNF471 (zinc finger protein 471)

Organism: Homo sapiens
Source: ChEA3 tissue library, cervix
Content: genes co-expressed with the factor in samples of this tissue

Co-expressed genes (300):
INTU, ERVW-1, ATP10B, FAM228B, UNC80, FGF13, CFAP69, ARID1B, CCDC122, NOPCHAP1, TIGD1, GADL1, RP11-124L9.2, SZT2, RPAP2, VPS13B, CFLAR, OPHN1, ADAM32, APOL4, C2CD3, FRK, B4GALNT2, TYRO3P, CSPG4P12,
SFT2D2, NXNL2, CLN5, BLOC1S6, SMG1, TRAPPC3L, ORC4, CCDC169, POU5F2, CYB5R5, KLC1, WTIP, HECTD4, MIPOL1, TMEM182, TPST2P1, POTEC, COL27A1, EFHC1, FAM241A, ZNF562, NUTM2G, RP11-453N18.1, DDHD1, SMG1P1,
SULT1B1, RNF113B, RP11-974F13.5, TMEM45A, VPS13D, AVL9, POLR2J2, AACS, RP11-98J23.1, PCDHA4, KNOP1P2, SMG1P4, RANBP17, RCC2P4, SMAD2, RNF213, HELLS, KANSL1, SMG1P3, RP11-767L7.1, TBC1D8B, BBS5, MEGF11, SLFNL1, AP000347.2,
ZNF445, RP11-420K10.1, ERVFRD-1, KPNA5, RP11-176H8.1, PSMD10P1, RP11-39E3.4, YAF2, NANOGP1, RP11-848G14.5, RP11-17E4.1, MICAL3, RGPD5, MORC4, TEX9, LDHAL6CP, PDHA1P1, RP11-173G21.1, SFXN2, RLIMP1, CCDC144A, ZC3H11D, RP11-532F6.2, AGO3, SARM1,
RAB5CP1, PANK2, ACSM2A, DDX18P1, WASH5P, SLC27A1, PHLPP2, ANGPTL7, THADA, CCDC144BP, RP11-124L9.1, NFAT5, GAPDHP39, RP11-592P9.3, CLASP2, CHCHD4P5, VPS26BP1, AP004289.1, CEP192, CTD-2522E6.4, URB1, POU5F1P4, LRRC37A4P, TANC2, RP11-395P16.1,
POLR2J3, TRAPPC9, CYB5R4, AP000563.2, ZNF37BP, SPG11, DDX18P5, AKR1B15, ARF1P2, LTO1, AAK1, ZNF814, XRRA1, TMC2, ESYT3, TOGARAM2, RP11-793H13.12, KIAA1328, ENOSF1, TAS2R30, YRDCP2, STK33, TACR1, INSYN2A, ZZEF1,
KSR1, NDUFA9P1, HNRNPMP1, DCAF13P2, TAS2R18P, WDPCP, ACOT11, KMT2C, MARK2P8, ASH1L, AP000769.1, NRDE2, FBXL20, FTO, EFCAB3, ARID2, GOSR1, AP004290.1, SYNE2, SLC25A16, CEP68, ORC6, SMG1P7, DUTP2, HSD17B2,
ZXDC, ZNF7, PHB1P19, MTRFR, RP11-345I18.4, HMGB1P23, CARS1, FBXO15, RP11-20L24.1, UBR4, RP5-979D14.1, MPV17L, SHC4, RP11-1023L17.2, NCBP3, MTHFD1P1, HIF1AN, AGO2, NPIPB4, C22orf39, TTC28, CAPS2, CPLANE1, LRIG2, RP11-801G16.2,
AP002962.1, HERC2, HERC2P9, AC018463.4, POLE, NFE2L3, TNPO1P1, MAB21L3, ZNF780A, RP11-11M20.2, KRT18P15, B3GAT1, TRRAP, WHAMMP3, REV3L, FNTA, WDR27, NFX1, UBE2V2P4, LRRC37A2, RPL7L1P2, ASTN2, RALGAPA1, ALMS1, MACF1,
MDN1, NF1, ANKRD36C, POU5F1P5, TTN, DOCK6, RP3-520B18.1, AC016549.1, CYP51A1P3, RP3-363L9.1, RP11-646I6.3, RP11-193I22.2, CYP46A1, RP1-37M3.8, L3MBTL1, GPATCH2L, WI2-88277B6.1, ANKRD18A, RP1-154J13.3, INO80D, MYO19, MTO1, MMS22L, RP1-224A6.8, GPR135,
CYSLTR1, ABI2, SHPRH, RP11-680L20.1, PCNX1, KLRD1, SRMP2, GSTM3P2, TMEM14EP, POC1B, RP11-497H16.5, LAMA5, PCNT, EIF4A1P8, RP1-315G1.1, LINC02210, AP004289.2, GAPDHP61, OR13K1P, MDM4, CDC42P1, SCART1, TPCN2, SSBP2, RP11-214J9.1,
NAV2, RP11-820K3.4, DZIP1L, POTEI, RP11-1264N5.1, CEP295NL, ZNF224, RP11-775J23.2, EHMT1, OR7A19P, RP11-829H16.5, LRP2BP, HERC2P3, FSIP2, EFCAB6, RBM22P4, RP11-39E3.5, KCTD9P5, SRGAP1, RP11-562A8.1, CHD2, SMG1P2, TIMM23B, PLEKHA5, TMEM236
